Gene set: celecoxib CTD 00003448
Species: Homo sapiens
Database: Enrichr library DSigDB
Set type: genes related to a drug: targets, kinase assay hits, perturbation signatures and literature links
Resource: http://tanlab.ucdenver.edu/DSigDB/DSigDBv1.0/

Genes (116):
- ABCB1 (ATP binding cassette subfamily B member 1)
- ABCB11 (ATP binding cassette subfamily B member 11)
- ABCC1 (ATP binding cassette subfamily C member 1 (ABCC1 blood group))
- ABCC2 (ATP binding cassette subfamily C member 2)
- ABCC4 (ATP binding cassette subfamily C member 4 (PEL blood group))
- ABCC5 (ATP binding cassette subfamily C member 5)
- ABCG2 (ATP binding cassette subfamily G member 2 (JR blood group))
- AKT1 (AKT serine/threonine kinase 1)
- AR (androgen receptor)
- BAK1 (BCL2 antagonist/killer 1)
- BAX (BCL2 associated X, apoptosis regulator)
- BBC3 (BCL2 binding component 3)
- BCAR1 (BCAR1 scaffold protein, Cas family member)
- BCL2 (BCL2 apoptosis regulator)
- BCL2L1 (BCL2 like 1)
- BID (BH3 interacting domain death agonist)
- BIRC5 (baculoviral IAP repeat containing 5)
- CA2 (carbonic anhydrase 2)
- CA3 (carbonic anhydrase 3)
- CASP3 (caspase 3)
- CASP6 (caspase 6)
- CASP7 (caspase 7)
- CASP8 (caspase 8)
- CASP9 (caspase 9)
- CAT (catalase)
- CAV1 (caveolin 1)
- CCNB1 (cyclin B1)
- CCND1 (cyclin D1)
- CCND2 (cyclin D2)
- CDH1 (cadherin 1)
- CDK2 (cyclin dependent kinase 2)
- CDK4 (cyclin dependent kinase 4)
- CDKN1A (cyclin dependent kinase inhibitor 1A)
- CDKN1B (cyclin dependent kinase inhibitor 1B)
- CFLAR (CASP8 and FADD like apoptosis regulator)
- CHUK (component of inhibitor of nuclear factor kappa B kinase complex)
- CRP (C-reactive protein)
- CTNNB1 (catenin beta 1)
- CXCL8 (C-X-C motif chemokine ligand 8)
- CYP19A1 (cytochrome P450 family 19 subfamily A member 1)
- CYP1A2 (cytochrome P450 family 1 subfamily A member 2)
- CYP2C9 (cytochrome P450 family 2 subfamily C member 9)
- CYP3A4 (cytochrome P450 family 3 subfamily A member 4)
- DDIT3 (DNA damage inducible transcript 3)
- DES (desmin)
- DFFA (DNA fragmentation factor subunit alpha)
- ESR1 (estrogen receptor 1)
- FADD (Fas associated via death domain)
- FAS (Fas cell surface death receptor)
- GDF15 (growth differentiation factor 15)
- GSK3B (glycogen synthase kinase 3 beta)
- GSTP1 (glutathione S-transferase pi 1)
- H2AX (H2A.X variant histone)
- HSPA5 (heat shock protein family A (Hsp70) member 5)
- IL1B (interleukin 1 beta)
- IL6 (interleukin 6)
- JUN (Jun proto-oncogene, AP-1 transcription factor subunit)
- MAP1LC3B (microtubule associated protein 1 light chain 3 beta)
- MAP2K1 (mitogen-activated protein kinase kinase 1)
- MAP2K2 (mitogen-activated protein kinase kinase 2)
- MAPK1 (mitogen-activated protein kinase 1)
- MAPK14 (mitogen-activated protein kinase 14)
- MAPK3 (mitogen-activated protein kinase 3)
- MAPK8 (mitogen-activated protein kinase 8)
- MC4R (melanocortin 4 receptor)
- MCL1 (MCL1 apoptosis regulator, BCL2 family member)
- MDM4 (MDM4 regulator of p53)
- MKI67 (marker of proliferation Ki-67)
- MMP2 (matrix metallopeptidase 2)
- MT-CO2 (mitochondrially encoded cytochrome c oxidase II)
- MVD (mevalonate diphosphate decarboxylase)
- MYC (MYC proto-oncogene, bHLH transcription factor)
- NFE2L2 (NFE2 like bZIP transcription factor 2)
- NFKB1 (nuclear factor kappa B subunit 1)
- NFKBIA (NFKB inhibitor alpha)
- NGFR (nerve growth factor receptor)
- NR1I2 (nuclear receptor subfamily 1 group I member 2)
- NR3C1 (nuclear receptor subfamily 3 group C member 1)
- NRG1 (neuregulin 1)
- OPRM1 (opioid receptor mu 1)
- PARP1 (poly(ADP-ribose) polymerase 1)
- PDGFA (platelet derived growth factor subunit A)
- PDPK1 (3-phosphoinositide dependent protein kinase 1)
- PDPN (podoplanin)
- PIK3C3 (phosphatidylinositol 3-kinase catalytic subunit type 3)
- PLA2G7 (phospholipase A2 group VII)
- PLIN2 (perilipin 2)
- PMAIP1 (phorbol-12-myristate-13-acetate-induced protein 1)
- PPARA (peroxisome proliferator activated receptor alpha)
- PPARD (peroxisome proliferator activated receptor delta)
- PPARG (peroxisome proliferator activated receptor gamma)
- PTGDS (prostaglandin D2 synthase)
- PTGER2 (prostaglandin E receptor 2)
- PTGES (prostaglandin E synthase)
- PTGS1 (prostaglandin-endoperoxide synthase 1)
- PTGS2 (prostaglandin-endoperoxide synthase 2)
- RB1 (RB transcriptional corepressor 1)
- RELA (RELA proto-oncogene, NF-kB subunit)
- RHOA (ras homolog family member A)
- RHOB (ras homolog family member B)
- RHOC (ras homolog family member C)
- SLC2A1 (solute carrier family 2 member 1)
- SLC31A1 (solute carrier family 31 member 1)
- SOD2 (superoxide dismutase 2)
- SQSTM1 (sequestosome 1)
- SSTR2 (somatostatin receptor 2)
- STAT3 (signal transducer and activator of transcription 3)
- STS (steroid sulfatase)
- SULT2A1 (sulfotransferase family 2A member 1)
- TNF (tumor necrosis factor)
- TNFRSF10A (TNF receptor superfamily member 10a)
- TNFRSF10B (TNF receptor superfamily member 10b)
- TNFRSF11B (TNF receptor superfamily member 11b)
- TNFSF10 (TNF superfamily member 10)
- TP53 (tumor protein p53)
- VEGFA (vascular endothelial growth factor A)
